Organism: Homo sapiens
Source: Harmonizome
Statements describing functions of genes distilled from biomedical publications

angiogenesisgrowth: NDRG1, SERPINF1
rmi2: BLM, RMI1, RMI2, TOP3A, TTK
  RecQ mediated genome instability 2. RMI2 is a component of the BLM (RECQL3; MIM 604610) complex, which plays a role in homologous recombination-dependent DNA repair and is essential for genome stability (Xu et al., 2008 [PubMed 18923082]).[supplied by OMIM, Nov 2008] (NCBI Entrez Gene Database, 116028)
nudt16: DCP2, NUDT16
  nudix (nucleoside diphosphate linked moiety X)-type motif 16.  (NCBI Entrez Gene Database, 131870)
spata4: SPATA4, TRAPPC2
  spermatogenesis associated 4.  (NCBI Entrez Gene Database, 132851)
cyp17a: COMT, CYP17A1, ESR1
bcl2l2: BCL2L2, MCL1, MIR133B, MIR195, MIR214, MIR29C
med19: BMP2, MED19
  mediator complex subunit 19. MED19 is a component of the Mediator complex, which is a coactivator for DNA-binding factors that activate transcription via RNA polymerase II (Sato et al., 2003 [PubMed 12584197]).[supplied by OMIM, Oct 2008] (NCBI Entrez Gene Database, 219541)
tffviiafxamediated: F10, F3, F7, MTOR
nonfluent: GRN, MAPT
sh3bp5: MAPK8, SH3BP5
  SH3-domain binding protein 5 (BTK-associated).  (NCBI Entrez Gene Database, 9467)
pil15: IL15, IL21
lad1: EGF, ITGAL, ITGB2, LAD1, MAP3K2, MAPK7
  ladinin 1. The protein encoded by this gene may be an anchoring filament that is a component of basement membranes. It may contribute to the stability of the association of the epithelial layers with the underlying mesenchyme. [provided by RefSeq, Jul 2008] (NCBI Entrez Gene Database, 3898)
fdx2: FDX1, FDX2, FDXR
xrcc4containing: LIG4, XRCC4
l1236: ALOX15, PDE5A, ZHX2
  cell line derived from haematopoietic_and_lymphoid_tissue (Cancer Cell Line Encyclopedia)
lag3: CD4, LAG3, LPL, SPATA2, ZAP70
  lymphocyte-activation gene 3. Lymphocyte-activation protein 3 belongs to Ig superfamily and contains 4 extracellular Ig-like domains. The LAG3 gene contains 8 exons. The sequence data, exon/intron organization, and chromosomal localization all indicate a close relationship of LAG3 to CD4. [provided by RefSeq, Jul 2008] (NCBI Entrez Gene Database, 3902)
hydroxyapatite: NUDT6, SERPINF1, STATH, TNF
rab30: RAB14, RAB30, RAB43
  RAB30, member RAS oncogene family.  (NCBI Entrez Gene Database, 27314)
pals1: EZR, PATJ, MPDZ, PALS1, NFKB1, TRA
nqo1c609t: GSTM1, NQO1, RAD51, XRCC3
dwi: PLAT, PRNP
commd7: COMMD7, LRRFIP1
  COMM domain containing 7.  (NCBI Entrez Gene Database, 149951)
grhl2: GRHL1, GRHL2, HNRNPD, HNRNPK, TERT, ZEB1
  grainyhead-like 2 (Drosophila). The protein encoded by this gene is a transcription factor that can act as a homodimer or as a heterodimer with either GRHL1 or GRHL3. Defects in this gene are a cause of non-syndromic sensorineural deafness autosomal dominant type 28 (DFNA28).[provided by RefSeq, Mar 2009] (NCBI Entrez Gene Database, 79977)
rin3: KITLG, RAB31, RIN3
  Ras and Rab interactor 3. RIN3 is a member of the RIN family of Ras interaction-interference proteins, which are binding partners to the RAB5 small GTPases (see RAB5A; MIM 179512) (Kajiho et al., 2003 [PubMed 12972505]).[supplied by OMIM, Mar 2008] (NCBI Entrez Gene Database, 79890)
enam: AMELX, ENAM, KLK4, MMP20, SACK1H, TFIP11
mir15amir161: MIR15A, MIR16-1, TP53
nek10: MAP2K1, NEK10, RBMY1A1
  NIMA-related kinase 10.  (NCBI Entrez Gene Database, 152110)
xas: COX17, COX17P1
ugt2a3: UGT2A1, UGT2A2, UGT2A3
  UDP glucuronosyltransferase 2 family, polypeptide A3.  (NCBI Entrez Gene Database, 79799)
tmem129: DERL1, TMEM129
  transmembrane protein 129, E3 ubiquitin protein ligase.  (NCBI Entrez Gene Database, 92305)

Collection: GeneRIF Biological Term Annotations
